Organism: Saccharomyces cerevisiae
Source: YeastEnrichr library Pfam Domains 2019
Set type: genes whose proteins contain a domain or belong to a family

Genes (44):
ARG81, ARO80, ASG1, CAT8, CEP3, CHA4, DAL81, ECM22, EDS1, ERT1, GAL4, GSM1, HAL9, HAP1, LEU3, LYS14, MAL13, MAL33, OAF1, OAF3, PDR1, PDR3, PDR8, PIP2, PPR1,
PUT3, RDR1, RDS1, RGT1, RSC3, RSC30, SEF1, SIP4, STB4, STB5, TBS1, TEA1, THI2, UGA3, UME6, UPC2, URC2, YRM1, YRR1

Gene list: Zn clus
